Organism: Mus musculus
Source: miEAA, GO Annotations indirect mature

microRNAs (28):
- mmu-miR-142a-5p
- mmu-miR-149-5p
- mmu-miR-190a-5p
- mmu-miR-1968-5p
- mmu-miR-19b-3p
- mmu-miR-297b-3p
- mmu-miR-3102-5p
- mmu-miR-329-3p
- mmu-miR-340-5p
- mmu-miR-344d-3p
- mmu-miR-344e-3p
- mmu-miR-3473d
- mmu-miR-362-3p
- mmu-miR-362-5p
- mmu-miR-410-3p
- mmu-miR-466a-3p
- mmu-miR-466d-3p
- mmu-miR-466d-5p
- mmu-miR-466e-3p
- mmu-miR-466i-3p
- mmu-miR-466i-5p
- mmu-miR-466k
- mmu-miR-466l-5p
- mmu-miR-466n-3p
- mmu-miR-467g
- mmu-miR-669m-3p
- mmu-miR-674-5p
- mmu-miR-9-5p

microRNA set: nerve growth factor binding (GO:0048406)
